# negative regulation of cardiac muscle hypertrophy in response to stress (GO:1903243)

Organism: Mus musculus
Source: miEAA, GO Annotations mature

microRNAs (3):
- mmu-miR-214-3p
- mmu-miR-214-5p
- mmu-miR-25-3p
